Organism: Homo sapiens
Source: ChEA3 tissue library, fibroblast
Content: genes co-expressed with the factor in samples of this tissue

Co-expressed genes (300):
PIGCP2, DASS-23B5.2, RP11-777B9.1, VN2R19P, STMN1P2, AC004066.2, SNRPCP6, FLT1P1, MAPK1IP1L, RP11-160H12.3, THRAP3, CAPZA1, TOR1AIP2, KCNC2, AC009502.1, FAM228A, LSM12, AC007618.3, PTTG2, CSNK1A1, SPTLC1P4, NBPF17P, RP11-40G16.1, COX6CP12, TXNDC2,
PSME2P2, ATCAY, C6orf62, EIF2S3, CNOT9, MOB1A, SACK1F, CTB-134H23.3, NLRP12, CHP1, CEACAM22P, RP11-111F16.2, SKIL, RP11-389C8.1, ATP5MFP3, PAFAH1B2, SRSF6, EIF4EP2, ARF6, AXL, ARHGAP8, SOX7, QRSL1P1, TBL1XR1, RPL3P12,
ANP32E, PCDH11X, RP11-484D4.3, SH2D1A, RP11-428G5.1, RSPH10B2, SUGT1, TRA2A, NOS2P3, EIF4A1P8, CACUL1, AEBP2, MIER1, PPP1CB, RSPH10B, DDAH1, FABP5P10, CTTN, RPL21P4, RP11-479A21.1, DCUN1D4, RP5-1000K24.2, ZNF345, RP11-690D19.1, PRELID3B,
PRRG4, CTD-2224J9.4, ZNF681, BSPRY, DNAJC3, HSP90AA6P, KPNA6, ADGRG2, ATP1A4, ZNF286A, PPP2R5C, TMEM169, TMEM33, TBC1D27P, ZNF486, RNF125, PYGM, ZNF662, SYN2, LIN7C, RAB21, SET, SPCS2P4, SKA2, MTPAP,
BICDL1, PTPN7, RPS20P25, AGXT, SLC39A9, CIROZ, APOC1P1, NOL9, ZNF850, LILRB1, CRTAM, NYAP2, ZNF141, EYA3, RP11-479O9.3, AC007237.2, ABHD1, RPL7P61, USP22, ANKLE1, SGSM1, TLCD3B, CR1, CABYR, RIMS2,
TXLNA, BTF3P13, KLRC1, CYP2B7P, SLC22A11, ZNF813, CFAP97D1, ZNF738, ANKRD40, PDS5B, ZNF169, SGPP2, WNT9B, PDXDC2P, SAR1B, DPYSL2, STMND1, SYNE4, RP11-234B24.6, IYD, IL23R, ELOCP18, FUT6, PLEKHH1, H2AZP5,
RASSF6, AC156455.2, RP11-9D8.1, EEF1GP1, SLIRP-OT1, EML4, FCRL2, PSMB4, RP11-288C17.3, RP11-64K7.1, GNG4, HMGN2P17, RAB33B, ZNF121, RP11-288E14.2, B3GAT1, CYP4F8, NUDT3, GLTP, PLEKHD1, HYAL1, ATP1B4, ZNF260, GP2, NFU1P2,
RP11-85G20.2, AC110926.4, IKZF3, RP11-809N15.3, RP11-489M13.1, TMEM41B, RPS27P25, MDS2, CCDC150, RAP2B, DCUN1D1, C2orf80, RPL5P17, PCCA, BECN2, RP11-480I12.9, RP11-515E23.1, VSIG1, RP3-354N19.3, PRSS40A, SPATA6L, LAMB4, PIP4K2A, ARHGDIG, ZNF716,
SNRPCP8, PBOV1, LY9, PTCHD1, FAM221A, SEPTIN7P5, ZNF525, SLC47A2, TAS2R4, NUDT19, NACA3P, CD300LG, TASL, SNRPEP2, INGX, CLEC4M, PNPO, HELLS, ZBTB3, PCNP, BICC1, GGT6, TMEM105, SEC14L4, AC016712.1,
FDPSP5, MYO1F, NANOG, ZNF620, SDHD, MARCKS, VAV1, RP11-382D8.5, COX18, CRIPTO3, MZB1, RP11-368J21.3, AL365202.1, DHODH, RP1L1, ETNK1, SH2D6, SEC14L6, HMGN1P18, CHRM5, CYP2W1, TRPM8, CNBD2, RP1-241P17.4, DRAXIN,
ACER1, CCDC200, NAA15, AFG2A, EIF4E, RPL23, RP11-432N13.2, ZNF90, GAPDHP2, SH3GL3, CALN1, RP11-57G10.1, RPL5P8, RP11-74M13.4, CCL22, RP11-707M1.1, NOTO, CTD-3107M8.2, VSIG10, CCDC88B, RBMS3, RPSAP38, CORO2A, CHORDC2P, RPL3P5,
KLC3, INO80D, TMEM239, A2ML1, YWHAQP5, PRR19, AC097374.2, AP002962.1, RPL21P136, CYTH4, MAST1, CYP46A1, LILRB5, PIWIL1, NPFFR2, ARPC3P2, RAB11FIP4, PROK1, MAEL, CBX5, CSTPP1, RNFT2, YWHAQP6, EEF1A1P2, EDEM1

Transcription factor: ZNF761 (zinc finger protein 761)
